Organism: Homo sapiens
Source: Gene Ontology annotations
Aspect: biological process
Evidence codes: NAS non-traceable author statement

Genes annotated directly (3):
- IL13 (interleukin 13): involved in, NAS PMID:38291404
- IL13RA2 (interleukin 13 receptor subunit alpha 2): involved in, NAS PMID:38291404
- TMEM219 (transmembrane protein 219): involved in, NAS PMID:38291404

Complexes and other annotated entities (1):
- TMEM219-Interleukin-13 decoy-receptor-ligand alpha 2 complex: involved in, NAS PMID:38291404

Further genes annotated to more specific terms (9):
ATP6AP2, FURIN, GATA6, LAPTM4B, LUM, SERPINB7, THBS1, TSKU, TYROBP

GO term: regulation of transforming growth factor beta1 production
Any process that modulates the frequency, rate, or extent of production of transforming growth factor-beta1.
Identifier: GO:0032908
Synonyms: regulation of TGF-B1 production; regulation of TGFB1 production; regulation of transforming growth factor-beta1 production
Parent terms: is a regulation of transforming growth factor beta production
Regulates: regulates transforming growth factor beta1 production
Child terms with annotated genes: negative regulation of transforming growth factor beta1 production (5); positive regulation of transforming growth factor beta1 production (4)
